Disease: Marfan syndrome
Species: Caenorhabditis elegans
Database: Alliance of Genome Resources disease annotations
Description: A connective tissue disease that is characterized by tall stature, elongated extremities, mitral valve prolapse, aortic dilatation, aortic dissection, and subluxation of the lens.
Identifier: DOID:14323
Synonyms: Marfan's syndrome; Marfans syndrome; Marfan syndrome, type I; MFS; MFS1
Parent terms: is a bone development disease; is a congenital heart disease; is a syndrome; is a aortic disease; is a eye disease; is a genetic disease; is a Multiple Abnormalities
Child terms with annotated genes: Loeys-Dietz syndrome (4); syndromic X-linked intellectual disorder Lujan-Fryns-type (1)
Evidence codes: IEA electronic annotation; IMP mutant phenotype

Associated genes (9):
- zmp-5 (Peptidase metallopeptidase domain-containing protein): marker via orthology, IEA based on MMP12 (Hsa), MMP14 (Hsa), MMP2 (Hsa)
- timp-1 (NTR domain-containing protein): marker via orthology, IEA based on TIMP2 (Hsa)
- mus-81 (Crossover junction endonuclease MUS81): implicated via orthology, IEA based on Mus81 (Mmu)
- dpy-17 (Cuticle collagen dpy-17): implicated, IMP PMID:25917920
- fbn-1 (EGF-like domain-containing protein): implicated via orthology, IEA based on fbn3 (Dre)
- mua-3 (Transmembrane cell adhesion receptor mua-3): implicated, IMP PMID:25917920 | implicated via orthology, IEA based on FBN1 (Hsa), Fbn1 (Mmu); IEA based on FBN1 (Hsa)
- dbl-1 (Protein dbl-1): implicated, IMP PMID:25917920
- cri-2 (Putative metalloproteinase inhibitor tag-225): marker via orthology, IEA based on TIMP2 (Hsa)
- daf-4 (Cell surface receptor daf-4;Serine/threonine-protein kinase receptor;receptor protein serine/threonine kinase): implicated, IMP PMID:31071172 | implicated via orthology, IEA based on TGFBR2 (Hsa)

Further genes annotated to more specific terms (4):
dpy-22, sma-2, daf-1, sma-6
